Set: BJ CELL
Species: Homo sapiens
Database: Enrichr library ARCHS4 Cell-lines
Set type: genes most highly and specifically expressed in a cell line or tissue across uniformly processed public RNA-seq samples
Resource: http://amp.pharm.mssm.edu/archs4

Genes (2393):
A2M, A4GNT, ABCA1, ABCD1P2, ABCF2P1, ABHD17AP6, ABHD17C, ABI3, ABL2, ABLIM3, ACKR4, ACO1, ACOT12, ACP5, ACSS3, ACTA2, ACTBL2, ACTBP6, ACTBP9, ACTG1P13, ACTG1P15, ACTG1P21, ACTN1, ACTR3, ACTRT3,
ACVR1, ADAM19, ADAM21, ADAM21P1, ADAM33, ADAM9, ADAMTS1, ADAMTS12, ADAMTS14, ADAMTS19, ADAMTS2, ADAMTS5, ADAMTS6, ADAMTS7, ADAMTS7P1, ADAMTS7P4, ADAMTSL1, ADGRA2, ADGRB2, ADGRE5, ADH1A, ADHFE1, ADIRF, ADM, ADORA1,
ADORA2A, ADRA1D, AEBP1, AFAP1, AFF3, AGA, AGAP13P, AGKP1, AHNAK, AHNAK2, AHRR, AK3P5, AK5, AKAP17BP, AKAP6, AKR1B1, AKR1B1P1, AKT3, ALCAM, ALDH1A1, ALDH1L2, ALG1L15P, ALG1L6P, ALG1L9P, ALPK2,
ALX3, AMIGO1, AMIGO2, AMOTL2, AMPD3, AMZ1, ANGPT1, ANGPTL2, ANGPTL5, ANK1, ANKRD13A, ANKRD29, ANKRD34A, ANKRD35, ANKRD53, ANO10, ANO3, ANO4, ANOS2P, ANP32AP1, ANPEP, ANTXR1, ANTXR2, ANXA1, ANXA11,
ANXA2, ANXA2P1, ANXA2P2, ANXA2P3, ANXA6, AOX1, APBA1, APBB1, APBB1IP, APCDD1, APCDD1L, APH1B, API5P1, API5P2, APLP2, APOD, ARF4, ARHGAP1, ARHGAP10, ARHGAP18, ARHGAP20, ARHGAP22, ARHGAP23, ARHGAP23P1, ARHGAP24,
ARHGAP29, ARHGAP31, ARHGAP42P5, ARHGEF17, ARHGEF40, ARID5B, ARL10, ARL2-SNX15, ARL2BPP2, ARMC10P1, ARMC9, ARMCX1, ARMCX2, ARMCX4, ARMS2, ARNT2, ARPC2, ARPC3P5, ARRDC4, ARSI, ARSJ, ARSK, ARSL, ASAP1, ASB5,
ASCC3, ASIC5, ASNSP3, ASPH, ASPN, ASS1P7, ATE1OSP, ATL1, ATOH8, ATOSB, ATP10A, ATP10D, ATP2B4, ATP2C1, ATP5MC1P4, ATP5MGP2, ATP5PBP5, ATP5PDP1, ATP5PDP2, ATP6V0CP3, ATP6V1D, ATP6V1G3, ATP8B1, AVEN, AXDND1,
AXL, B3GALNT1, B3GNT9, BAALC, BACE1, BAK1P2, BCAP31P1, BCAR3, BCLAF1P1, BCRP4, BDH2, BDKRB1, BDKRB2, BDNF, BEND6, BFSP1, BGN, BHLHE41, BICC1, BIRC2, BMERB1, BMPER, BMPR1AP1, BMPR2, BMS1P15,
BMS1P16, BMS1P21, BMS1P3, BMS1P9, BNC2, BNIP3P22, BNIP3P29, BNIP3P5, BOC, BORCS7-ASMT, BPI, BRINP1, BSNDP3, BST1, BTBD19, BTF3P15, BTF3P5, BTF3P9, BTG4, BZW1, BZW1P1, C1DP1, C1GALT1P2, C1QTNF1, C1QTNF2,
C1QTNF5, C1R, C1S, C3AR1, CA10, CAB39L, CACHD1, CACNA1C, CACNA2D1, CACNB3, CALD1, CALHM2, CALHM3, CALM2, CALM2P3, CALU, CAMK1G, CAMK2D, CAMK2N1, CAP1, CAP1P2, CAP2, CAPN14, CAPN2, CAPN5,
CAPZB, CARD16, CARD17P, CASP1, CASP12, CASP4, CASP5, CAST, CATSPER1, CATSPERT, CAV1, CAV2, CAVIN1, CAVIN3, CBLN3, CBR3, CCBE1, CCDC102B, CCDC107, CCDC140, CCDC149, CCDC158, CCDC188, CCDC50, CCDC70,
CCDC71L, CCDC80, CCDC81, CCDC85A, CCIN, CCL13, CCL2, CCL27, CCL7, CCN1, CCN2, CCN3, CCN4, CCND1, CCND3P1, CCNHP1, CD109, CD14, CD151, CD163L1, CD177, CD248, CD274, CD300LG, CD44,
CD59, CD63, CD81, CD99, CD99L2, CDC14C, CDC42EP3, CDC42EP5, CDC42P3, CDC42P5, CDC42P6, CDC50A, CDH11, CDH12P1, CDH12P3, CDH12P4, CDH13, CDH20, CDK15, CDK2AP1, CDK2AP2P2, CDK7P1, CDKL4, CDKN1A, CDO1,
CDR1, CDY4P, CEACAMP10, CEACAMP9, CEMIP, CEMP1, CEND1, CENPUP1, CEP112, CEP170P1, CEP295NL, CERCAM, CERKL, CES4A, CFAP184, CFAP45, CFAP46, CFH, CFL1P2, CFL1P6, CFL2, CHAC1, CHCHD3P2, CHIC1, CHN1,
CHPF2, CHRDL1, CHRM2, CHST2, CHST3, CHST7, CHSY3, CIAPIN1P, CIART, CIR1P1, CITED2, CKAP4, CLCA2, CLEC11A, CLEC12B, CLEC1A, CLEC2B, CLEC3B, CLIC4, CLIC4P3, CLIP3, CLIP4, CLMP, CLXN, CMAHP,
CMKLR2, CNGA3, CNIH3, CNN1, CNN2P1, CNN2P4, CNN2P9, CNN3P1, CNNM1, CNOT7P1, CNRIP1, CNTN3, CNTNAP1, COL10A1, COL11A1, COL12A1, COL13A1, COL15A1, COL16A1, COL18A1, COL1A1, COL1A2, COL24A1, COL3A1, COL4A1,
COL4A2, COL5A1, COL5A2, COL5A3, COL6A1, COL6A2, COL6A3, COL7A1, COL8A1, COL8A2, COLEC10, COLEC12, COMP, COPZ2, CORO1C, CORO2B, CORT, COTL1, COX5BP7, COX6A1P2, COX7A1, CPA3, CPA6, CPEB2, CPED1,
CPPED1, CPQ, CPT1C, CPXM2, CPZ, CRCT1, CREB3L1, CREB3L2, CRIM1, CRISPLD2, CROCCP5, CRYAB, CRYBB2, CSF2, CSGALNACT2, CSMD2, CSPG4, CSPG4P13, CSPG4P4Y, CSRNP3, CSRP1, CST1, CST2, CST4, CT62,
CTAGE1, CTAGE10P, CTAGE11P, CTBP2P6, CTBP2P7, CTF1, CTHRC1, CTIF, CTSB, CTSK, CTSL, CTSO, CTTNBP2NL, CUL4B, CXCL1, CXCL12, CXCL5, CXCL6, CYB5R2, CYB5R3, CYBRD1, CYCSP39, CYCSP45, CYGB, CYLD,
CYP27A1, CYP2U1, CYP51A1P3, CYS1, DAAM2, DAB1, DAB2, DACH1, DAP, DAP3P2, DAPL1, DCBLD1, DCBLD2, DCHS1, DCLK2, DCN, DCSTAMP, DDAH1, DDIT4L, DDO, DDR2, DDTP1, DDX10P2, DDX3Y, DDX50P2,
DENND10P1, DENND2A, DENND2B, DENND3, DGKA, DGKI, DGKZP1, DHX58, DIO2, DIP2C, DIPK1A, DIRC3, DKK1, DKK2, DKK3, DLG4, DLGAP4, DLL4, DMRTC2, DNAH10, DNAH5, DNAI3, DNAJA1P2, DNAJA1P3, DNAJB4,
DNAJB5, DNAJC13, DNAJC15, DNAJC25-GNG10, DNASE1L1, DNMBP, DOCK10, DPF3, DPP3P1, DPP4, DPT, DPYD, DPYSL3, DRAM1, DRAP1, DRGX, DSE, DSEL, DST, DSTN, DSTNP5, DUSP10, DUSP14, DUSP4, DUSP6,
DUSP7, DUX4L35, DYNC1I2P1, DYNLT3, DYNLT5, DZIP1, E2F3P1, E2F7, ECE1, ECEL1P2, ECM1, ECSCR, EDA2R, EDDM3B, EDN1, EDNRA, EEF1A1P1, EEF1A1P17, EEF1A1P33, EEF1A1P34, EEF1A1P42, EEF1B2P4, EEF1B2P6, EEF1DP6, EEF1GP1,
EFEMP2, EFHD1, EGF, EGFL6, EHD2, EHD3, EID3, EIF1AY, EIF2AK4, EIF2S2P4, EIF3EP1, EIF3FP3, EIF3KP2, EIF4A1P2, EIF4A1P4, EIF4A1P5, EIF4A1P9, EIF4A2P1, EIF4A2P3, EIF4BP7, EIF4E2P2, EIF5A2, ELFN2, ELK3, ELL2,
ELN, ELOCP31, ELOVL4, EMILIN1, EMILIN2, EMP1, EMP3, ENDOU, ENG, ENO1P4, ENPP1, ENPP2, ENPP7P12, ENPP7P4, ENPP7P5, ENPP7P6, EOGT, EPAS1, EPG5, EPHA4, EPHX4, EPSTI1, EPYC, EREG, ERP29P1,
ERVFRD-3, ESM1, ESPNL, ETHE1, ETS1, EVA1A, EVA1B, EVC, EVC2, EVI2A, EVI2B, EVI5L, EXT1, EXT2, EXTL1, EXTL3, F10, F2R, F2RL2, FABP5P12, FAIM2, FAM114A1, FAM131B, FAM162B, FAM167A,
FAM167B, FAM177A1P1, FAM180A, FAM197Y7, FAM209A, FAM20C, FAM228A, FAM50B, FAM86B2, FAM86DP, FAM86FP, FAM86HP, FAM86KP, FAM91A3P, FANCD2P2, FAP, FAS, FASLG, FAT4, FAUP2, FBLIM1, FBLN1, FBLN2, FBLN5, FBLN7,
FBN1, FBN2, FBXL7, FCHSD2, FCMR, FCRLA, FCRLB, FDX1P1, FEM1AP1, FEM1AP4, FER1L6, FERMT2, FEZ1, FEZ2, FGF1, FGF14, FGF2, FGF20, FGF5, FGF7, FGFR1, FHIP2A, FHL1, FHL2, FHOD3,
FIBCD1, FIBIN, FILIP1, FILIP1L, FJX1, FKBP10, FKBP14, FKBP1C, FKBP4P6, FKBP7, FKBP9, FKBP9P1, FLG, FLI1, FLNC, FLRT2, FLT1, FMN1, FMN2, FMO4, FMOD, FN1, FNDC1, FNDC4, FOLR3,
FOSL1, FOSL1P1, FOXC2, FOXD1, FOXE1, FOXF1, FOXF2, FOXL1, FREM3, FRMD4A, FRMD6, FRMPD4, FRY, FRZB, FSTL1, FTH1P15, FTH1P23, FTH1P7, FTLP2, FYCO1, FZD2, FZD7, GABARAPL3, GABBR2, GALNT10,
GALNT15, GALNT5, GALNT6, GAPDHP14, GAPDHP37, GAPDHP40, GAPDHP44, GAPDHP63, GAPDHP67, GAPDHP73, GARIN1A, GARIN1B, GARIN2, GAS1, GAS2L1, GAS6, GBA1, GBE1, GBP1, GBP3, GBP7, GCNT4, GCOM1, GCSAM, GDF5,
GDF6, GDNF, GEM, GGN, GGT8P, GGTLC2, GINM1, GIT2, GJA1, GJA5, GJC1, GLI1, GLI2, GLIPR1, GLIS1, GLIS3, GLMP, GLRA4, GLRB, GLRX, GLRXP3, GLS, GLT8D2, GLTPP1, GLYATL2,
GM2A, GNA12, GNAI1, GNAI2, GNAO1, GNAZ, GNG11, GNG12, GNG2, GNGT2, GNRHR2P1, GOLGA2P2Y, GOLGA2P3Y, GOLGA8DP, GOT2P2, GOT2P3, GPAA1P2, GPC1, GPNMB, GPR150, GPR156, GPR17, GPR173, GPR176, GPR3,
GPR39, GPR65, GPR68, GPR75-ASB3, GPS2P1, GPSM1, GPSM3, GPX1P2, GPX7, GPX8, GRAMD1B, GRAMD1C, GRAMD2B, GREM1, GREM2, GRIA1, GRIA3, GRIK2, GSDME, GSN, GSPT2, GSTT2, GTF2IRD2P1, GUCA1A, GUCA1B,
GUCY1A2, GUCY1B1, GUSBP5, GYG1P1, GYG1P3, GYPC, GYPE, H1-9P, H2AP, H2BP2, H3-7, H3P38, H6PD, HACD1, HACD4, HAPLN1, HAS1, HAS2, HDAC9, HDX, HECW1, HECW2, HEG1, HERC4, HFE,
HGF, HGSNAT, HIC1, HIF1A, HK2P1, HLA-B, HLA-DPA1, HLA-E, HLX, HMGA1P1, HMGA2, HMGB1P12, HMGB1P20, HMGB1P36, HMGB1P47, HMGB1P8, HMGB3P4, HMGN1P11, HMGN1P28, HMGN1P35, HMGN2P23, HMGN2P3, HMGN2P5, HMGN2P6, HNRNPA1P21,
HNRNPA1P25, HNRNPA1P27, HNRNPA1P45, HNRNPA1P51, HNRNPA1P52, HNRNPA1P61, HNRNPA1P7, HNRNPA1P71, HNRNPA3P11, HNRNPA3P12, HNRNPA3P14, HNRNPCP3, HNRNPCP6, HNRNPH1P2, HNRNPKP2, HNRNPKP3, HNRNPKP4, HOMER3, HOXA10, HOXA11, HOXA13, HOXA7, HOXA9, HOXC11, HOXD10,
HOXD11, HOXD13, HOXD8, HOXD9, HPSE2, HRAS, HRNR, HS3ST3A1, HSD11B1, HSD17B14, HSP90AA5P, HSP90B3P, HSPA2, HSPA8P4, HSPA9P1, HSPB2, HSPB3, HSPB6, HSPB7, HSPB8, HSPD1P3, HTATSF1P2, HTR2B, HTR7, HTR7P1,
HTRA1, IFFO1, IFI16, IFI27L2, IFI44, IFIT2, IFIT3, IFIT5, IFITM2, IFITM3, IFNA1, IFNE, IFNWP19, IGBP1P3, IGDCC4, IGFBP3, IGFBP4, IGFBP5, IGFBP6, IGFBP7, IGHEP2, IKBIP, IKZF2, IL11, IL11RA,
IL13, IL13RA2, IL1B, IL1R1, IL21, IL36R, IL37, IL6ST, IL7, IL7R, ILK, INA, INHBA, INKA1, INMT, INMT-MINDY4, INPP4B, INSC, INSYN2B, IPO7P2, IQCJ, IQCJ-SCHIP1, IRAG1, IRAK3, IRS1,
IRX1, IRX2, ISCA1P2, ISLR, ISY1-RAB43, ITGA1, ITGA11, ITGA2, ITGA3, ITGA4, ITGA5, ITGA6, ITGA8, ITGB1, ITGB3, ITGB5, ITGBL1, ITPRIPL2, IVL, JAM3, JAZF1, JCAD, JCHAIN, JPH2, JSRP1,
KANK2, KARS1P2, KATNAL1, KBTBD11-OT1, KCNF1, KCNH1, KCNIP3, KCNK2, KCNMA1, KCNMB2, KCNN2, KCNQ5, KCNS1, KCNS2, KCNU1, KCTD10, KCTD16, KCTD17, KCTD4, KDELR3, KDM4E, KDM5D, KDSR, KHDC1P1, KHDRBS3,
KIAA0408, KIAA1549L, KIAA1755, KIF17, KIF26B, KIF7, KIRREL1, KIRREL3, KISS1, KIT, KITLG, KLF14, KLF17P2, KLF2, KLF7P1, KLHDC1, KLHL29, KLHL34, KLHL5, KLRF1, KNDC1, KPRP, KRT18P10, KRT18P28, KRT18P39,
KRT18P60, KRT33B, KRT34, KRT38, KRT39, KRT8P14, KRTAP1-1, KRTAP1-5, KRTAP2-2, KRTAP2-3, KRTAP3-1, KRTAP4-12, KRTAP4-8, KRTAP9-6, KYNUP2, L1CAM, LAMA2, LAMA4, LAMB2, LAMC1, LAMP5, LAP3P2, LARP6, LASP1, LATS2,
LAYN, LCE1E, LCE2A, LDB2, LDHAP2, LDHAP3, LDHAP4, LDHAP5, LDHAP7, LEPROT, LETM1P2, LGALS1, LGALS3, LGMNP1, LHFPL6, LHX9, LILRB3, LILRB5, LIMA1, LIMCH1, LIMK1, LIMS2, LIMS3, LIMS4, LIN7A,
LINC00265-2P, LIPA, LIX1L, LMNA, LMNTD1, LMO7, LMO7DN, LMOD1, LOC102723475, LOX, LOXL1, LOXL2, LOXL3, LOXL4, LPAR1, LPAR6, LPXN, LRCH2, LRP1, LRP10, LRRC15, LRRC17, LRRC37A, LRRC37A13P, LRRC43,
LRRC66, LRRC8C, LRRFIP2, LRRIQ4, LRRK2, LRRN3, LRRN4CL, LTBP1, LUM, LURAP1, LXN, LY6E, LY6K, LY75-CD302, LY96, LYNX1, LYPD6, LYPD6B, LYPLA2P2, LYST, LZTS1, MAB21L1, MACIR, MAF, MAGED1,
MAGED4, MAGED4B, MAGEH1, MAGEL2, MAGI2, MAGOH2P, MAMDC2, MAML2, MAMLD1, MAN2A1, MAP10, MAP1A, MAP1LC3A, MAP1LC3B2, MAP2K3, MAP3K7CL, MAP4K5, MAP6, MAP9, MARCHF4, MARK2P6, MARK2P9, MARVELD1, MASP1, MB21D2,
MBL1P, MC2R, MC4R, MCFD2, MDFIC, MDGA1, ME3, MEAK7, MED28P1, MEDAG, MEGF6, MEIS1, MEIS3, MEIS3P1, MEIS3P2, MEMO1P1, MET, METTL24, MFAP2, MFAP4, MFAP5, MFGE8, MFSD1, MGARP, MGAT1,
MGAT5, MGLL, MICAL1, MICAL2, MICOS10-NBL1, MICOS10P3, MICU3, MID2, MIMS3P, MITF, MKRN6P, MKX, MME, MMP1, MMP10, MMP12, MMP14, MMP16, MMP17, MMP19, MMP2, MMP24OS, MMP3, MORF4, MOV10L1,
MOXD1, MPP4, MRAS, MRC2, MRGPRF, MRGPRX4, MROH9, MRPL50P2, MRPL9P1, MRPS33P2, MSMP, MSN, MSNP1, MSRA, MSRB3, MT1E, MT1JP, MT1L, MT1M, MT2A, MT2P1, MTCL3, MTCO1P45, MTCO1P8, MTCO2P16,
MTCO2P9, MTCO3P40, MTMR6, MTND2P16, MTND4P12, MTND6P5, MTX1LP, MUC12, MUC20P1, MUSK, MVP, MXRA5, MXRA5Y, MXRA7, MXRA8, MYADM, MYBL1, MYL12AP1, MYL6, MYL9, MYLK, MYLKP1, MYO1B, MYO1C, MYO5A,
MYO7B, MYOCD, MYOF, MYOZ1, MYOZ2, MYPN, MYZAP, NAALADL1, NAALADL2, NABP1, NACA3P, NACAD, NALF1, NAMPTP1, NANOS3, NAP1L1P1, NAP1L1P3, NAP1L3, NAP1L4P3, NAP1L5, NAV1, NAV3, NBEA, NBEAL1, NBL1,
NBR1, NCEH1, NCKAP5, NDN, NDP, NDST1, NDUFB4P12, NDUFB4P5, NECTIN3, NEDD1, NEFHP1, NEGR1, NEK10, NEK11, NEK2P4, NEK7, NES, NEXN, NFATC4, NGF, NHERF2, NHLRC1, NIBAN1, NIBAN2, NID1,
NID2, NIPAL2, NIPAL3, NIPAL4, NKAPL, NLGN1, NLGN4Y, NLRC5, NLRP10, NLRP14, NLRP3, NLRP3P1, NME2P1, NME5, NMNAT2, NNMT, NOX4, NPAS3, NPAS4, NPBWR1, NPIPA2, NPM1P12, NPM1P21, NPM1P23, NPM1P28,
NPM1P29, NPM1P36, NPM1P38, NPM1P41, NPM1P6, NPR2, NPTN, NQO1, NRG1, NRIP3, NRP1, NSF, NSFP1, NT5C1B, NT5C3AP1, NT5E, NTF3, NTM, NTNG1, NTNG2, NTRK2, NXN, NXPE2, NXPE3, NYNRIN,
OAS2, ODAD2, ODAD2P1, OGFRL1, OLFM4, OLFML2B, OLFML3, OLR1, OMP, OPCML, OPN4, OPTC, OPTN, OR10A3, OR10A6, OR10AC1, OR10Y1P, OR11H6, OR13D1, OR1H1P, OR1J2, OR1J4, OR1Q1, OR2A1, OR2A42,
OR2AG2, OR2B11, OR2C1, OR2S1P, OR2S2, OR4F15, OR4F28P, OR52I2, OR5B2, OR5BA1P, OR5E1P, OR7E102P, OR7E106P, OR7E158P, OR7E163P, OR7E7P, OSBPL5, OSR1, OSR2, OSTCP2, OSTM1, OTOA, OTOGL, OTULINL, OVCH1,
OVCH2, OXCT2P1, OXTR, P2RX6, P2RX6P, P3H2, P3H3, P4HA2, P4HA3, PABPC1P4, PABPC4L, PABPC5, PADI1, PAICSP1, PALM2AKAP2, PAMR1, PAPPA, PAPPA2, PAPSS2, PARD3B, PARP4P1, PARP4P2, PARVA, PAX3, PCBP4,
PCDH10, PCDH18, PCDH8, PCDH8P1, PCDHA7, PCDHB10, PCDHB12, PCDHB3, PCDHB7, PCDHGA10, PCDHGA2, PCDHGA3, PCDHGA4, PCDHGA7, PCDHGA9, PCDHGB2, PCDHGB3, PCDHGB4, PCDHGB5, PCDHGB7, PCDHGB9P, PCDHGC3, PCDHGC4, PCDHGC5, PCNAP4,
PCNPP5, PCOLCE, PDC, PDCD1LG2, PDCD6IPP1, PDCL3P3, PDE1C, PDE4B, PDE5A, PDE6G, PDGFC, PDGFRA, PDGFRB, PDLIM2, PDLIM4, PDLIM7, PDZPH1P, PDZRN3, PEA15, PEAR1, PENK, PERM1, PFN1P1, PFN1P12, PFN1P6,
PFN3, PGAM1P12, PGAM1P7, PGAM5P1, PGAP4, PGGT1BP1, PGK1P2, PGM5, PGM5P4, PHB1P16, PHB1P20, PHETA2, PHLDA1, PHLDA2, PHLDA3, PHLDB1, PHLDB2, PHTF2, PID1, PIP4P2, PIP5K1P1, PKD1L1, PKD2, PKIA, PKIG,
PKM, PKMP3, PKMP5, PLA2G15, PLA2R1, PLAC9, PLAT, PLAU, PLAUR, PLCB4, PLCXD2, PLCXD3, PLCZ1, PLEC, PLEKHA2, PLEKHG5, PLEKHM1, PLEKHN1, PLEKHO2, PLIN3, PLK3, PLOD1, PLPP4, PLPPR4, PLSCR4,
PNMA8B, PODN, PODNL1, POM121L14P, POPDC1, POPDC3, POSTN, POU2F2, POU5F1P3, POU5F1P6, PPFIBP1, PPIAL4D, PPIAP13, PPIAP19, PPIAP22, PPIAP23, PPIAP27, PPIAP3, PPIAP33, PPIAP6, PPIAP9, PPM1AP1, PPP1R14BP3, PPP1R18, PPP1R36,
PPP1R3C, PPP2R3A, PRADC1P1, PRAF2, PRAMEF15, PRAMEF25, PRDM1, PRDM8, PRDX6, PRELID1P1, PRELP, PRICKLE2, PRKACB, PRKD1, PRKG1, PRKY, PRNP, PRR16, PRR5L, PRRX1, PRRX2, PRSS12, PRSS23, PRSS3, PRSS35,
PRTFDC1, PSCA, PSG1, PSG10P, PSG3, PSG4, PSG5, PSG6, PSG7, PSG8, PSG9, PSMA2P2, PSMB11, PSMC1P2, PSME2P2, PSPHP1, PTCD2P2, PTCHD3, PTCHD4, PTENP1, PTGER1, PTGER3, PTGER4P2, PTGES3L-AARSD1, PTGES3P1,
PTGFR, PTGIR, PTGIS, PTGS1, PTGS2, PTH1R, PTN, PTP4A1P1, PTP4A2P2, PTPN13, PTPN21, PTPRG, PTPRK, PTPRM, PTPRN2, PTPRQ, PTX3, PUDPP2, PVRIG2P, PXDC1, PXDN, PXDNL, PXN, PYCARD, PYGB,
PYGO1, PYROXD2, QPCT, RAB11FIP5, RAB33A, RAB34, RAB36, RAB3B, RAB42P1, RAB43P1, RAB4B-EGLN2, RAD21L1, RAI14, RALB, RANP6, RAP1AP, RAP1BP1, RAP1GDS1, RARB, RASA1, RASA3, RASA4, RASA4B, RASA4DP, RASGRF2,
RASSF8, RBBP4P1, RBFOX2, RBM24, RBMS1, RBMS1P1, RBMS2, RBMX2P2, RBMX2P3, RBPMS, RBPMS2P1, RCAN1, RCAN2, RCBTB2, RCN1, RCN1P2, RCN3, RECK, REEP2, REP15, RERGL, RFESDP1, RFLNB, RFTN1, RFX8,
RGL1, RGMB, RGPD3, RGS11, RGS3, RGS4, RGS7, RGS7BP, RHBDF1, RHBDF1P1, RHOD, RHOJ, RHOQ, RHOQP2, RIN1, RIN2, RIN3, RIPK3, RND3, RNF112, RNF150, RNF152, RNF180, RNF212, RNF7P1,
RNLS, ROBO4, RPA2P2, RPL12P10, RPL12P18, RPL12P38, RPL14P5, RPL17P11, RPL17P22, RPL21P116, RPL21P50, RPL21P67, RPL22P18, RPL23AP58, RPL23AP60, RPL23AP80, RPL23AP81, RPL23AP97, RPL24P2, RPL24P8, RPL29P19, RPL30P11, RPL30P3, RPL30P7, RPL34P26,
RPL35AP19, RPL35AP21, RPL35AP30, RPL35P6, RPL36AP45, RPL36AP55, RPL37P6, RPL39P5, RPL3P2, RPL5P12, RPL5P13, RPL5P20, RPL5P24, RPL5P26, RPL5P27, RPL5P29, RPL5P30, RPL5P35, RPL6P12, RPL6P21, RPL6P7, RPL7AP28, RPL7AP3, RPL7AP4, RPL7AP57,
RPL7L1P1, RPL7L1P11, RPL7P11, RPL7P24, RPL9P18, RPS10P21, RPS12P2, RPS12P24, RPS15AP1, RPS15AP25, RPS16P9, RPS20P10, RPS20P31, RPS20P4, RPS20P5, RPS24P14, RPS24P7, RPS26P11, RPS26P55, RPS2P48, RPS3AP43, RPS4XP13, RPS4XP17, RPS4Y1, RPS6P16,
RPS7P6, RPS8P10, RPSAP11, RPSAP14, RPSAP38, RPSAP41, RPSAP52, RPSAP53, RPSAP62, RPSAP63, RPSAP74, RRAD, RRAS, RRM2B, RSL24D1P2, RSL24D1P9, RSPH4A, RSPO2, RSU1, RTL1, RTL3, RTL5, RTL8B, RTL9, RTN4,
RTP2, RUNX1T1, RUNX2, RUSC2, S100A16, S100A3, S100A4, S100A5, S100A6, S1PR1, S1PR3, SALL1, SALL4P6, SAMD14, SAMD4A, SAMD5, SAMD9L, SASH1, SBSN, SBSPON, SCARF2, SCFD2, SCG5, SCN1B, SCN2A,
SCN8A, SCN9A, SCUBE3, SDHCP4, SDHDP6, SEC14L1P1, SEC16B, SEC24D, SEC63P1, SECTM1, SEL1L2, SELENOM, SELPLG, SEMA3A, SEMA3C, SEMA3D, SEMA5A, SEMA6D, SEMA7A, SEPHS1P6, SEPTIN10, SEPTIN11, SERINC1, SERINC2, SERP2,
SERPINB12, SERPINB2, SERPINB7, SERPINB8, SERPINE1, SERPINE2, SERPING1, SETP15, SFRP1, SFXN3, SGCB, SGCD, SGIP1, SH2B3, SH2D5, SH3BGRL3, SH3GL2, SH3KBP1, SH3PXD2A, SH3RF3, SH3TC2, SHANK1, SHC1, SHC3, SHISA4,
SHOX, SHROOM2P1, SHROOM3, SIM1, SIRPA, SIRPAP1, SKA2P1, SLAIN2, SLAMF1, SLAMF6P1, SLAMF8, SLC10A6, SLC15A3, SLC16A2, SLC16A3, SLC16A4, SLC16A5, SLC16A7, SLC17A5, SLC17A9, SLC1A1, SLC20A1, SLC20A2, SLC22A13, SLC22A15,
SLC22A4, SLC24A3, SLC25A31, SLC25A5P1, SLC25A6P2, SLC28A3, SLC2A10, SLC35E4, SLC35F5, SLC38A11, SLC38A4, SLC39A13, SLC44A2, SLC45A1, SLC4A3, SLC4A8, SLC66A1LP, SLC6A17, SLC6A6, SLC7A4, SLC8A1, SLC9A7P1, SLC9A9, SLC9C1, SLCO2A1,
SLFN11, SLFN12, SLFN5, SLIT2, SLIT3, SLITRK1, SLITRK6, SLX9P3, SMAGP, SMARCA1, SMARCE1P6, SMIM10, SMIM3, SMIM43, SMPD1, SMTN, SMURF2, SNAI2, SNCAIP, SNPH, SNRPCP11, SNRPCP19, SNRPD2P2, SNRPEP6, SNRPFP1,
SNRPGP2, SNRPGP5, SNRPGP9, SNTG2, SNURF, SNX18, SNX18P13, SNX19P2, SNX25P1, SNX29, SNX5P1, SNX6P1, SOCS3, SOCS5, SOCS5P3, SOD3, SOWAHC, SPAG8, SPANXA1, SPANXA2, SPANXC, SPANXD, SPARC, SPATA18, SPATS2L,
SPCS2P4, SPCS3, SPEG, SPESP1, SPHK1, SPHKAP, SPOCD1, SPOCK1, SPP1, SPRED1, SPRED3, SPRY2, SPRY3, SPRY4, SPTLC1P1, SRD5A2, SRGAP1, SRP72P1, SRPX, SRPX2, SRSF9P1, SSC5D, SSH1, SSPN, SSR3,
SST, SSTR1, ST13P3, ST3GAL5, STAC, STAMBPL1, STARD13, STC1, STC2, STEAP1B, STING1, STK10, STK17A, STK17B, STK24P1, STK25P1, STK32A, STK32B, STMN2, STS, STX12, STX1B, SUCLA2P1, SULF1, SULT1C3,
SUMO1P2, SUMO1P3, SUMO1P4, SUMO2P20, SUPT16HP1, SUPT20HL1, SUPT20HL2, SUSD5, SV2A, SVEP1, SVIL2P, SYDE1, SYNC, SYNDIG1, SYNE3, SYNGR1, SYNPO2, SYPL2, SYT1, SYT11, SYT14, SYT14P1, SYT16, SYTL2, SYTL5,
TAAR6, TACC1, TACR1, TAF13, TAF7L, TAF9BP2, TAFA3, TAGLN, TAGLN3, TAS2R1, TAX1BP3, TBC1D19, TBC1D2, TBC1D3K, TBC1D3P2, TBCAP1, TBX15, TBX18, TBX2, TBX3, TBX4, TBX5, TCAF2P1, TCEAL3, TCEAL7,
TCF4, TCIM, TCN2, TCP11, TCTA, TDGP1, TDO2, TEAD1, TEAD3, TECTA, TENM2, TEX29, TFAP2C, TFEC, TGFB1I1, TGFBR2, TGIF1P1, TGM2, THAP12P1, THAP12P8, THBS1, THBS2, THNSL2, THSD1, THSD4,
THUMPD3P1, THY1, TICAM2, TIMCCP1, TIMP2, TIMP3, TIMP4, TLE1P1, TLE4, TLN1, TLN2, TLR4, TM4SF18, TMA16P1, TMC1, TMED10P2, TMEM106A, TMEM119, TMEM132B, TMEM154, TMEM158, TMEM171, TMEM178A, TMEM184B, TMEM200A,
TMEM200B, TMEM204, TMEM220, TMEM240, TMEM244, TMEM252, TMEM255B, TMEM256-PLSCR3, TMEM26, TMEM263, TMEM35A, TMEM47, TMEM71, TMEM87B, TMEM89, TMEM98, TMIGD3, TMSB4Y, TMTC1, TMX2-CTNND1, TMX3, TMX4, TNC, TNFAIP6, TNFRSF10D,
TNFRSF11B, TNFRSF12A, TNFRSF14, TNFRSF19, TNFSF12, TNFSF12-TNFSF13, TNFSF18, TNPO1P3, TNS2, TNS3, TOM1L2, TOP3BP1, TOR4A, TOX, TOX2, TP53I11, TPBG, TPI1P4, TPM1, TPM2, TPM4, TPMTP1, TPRG1L, TPRKBP1, TPT1P1,
TPT1P4, TPT1P8, TPT1P9, TRAK2, TRAM1, TRAM1L1, TRAM2, TRBV12-3, TRBV12-4, TRBV14, TRBV30, TRBV7-3, TREML1, TREML3P, TRERF1, TRGV7, TRGV8, TRHDE, TRIM2, TRIM22, TRIM46, TRIM55, TRIM6-TRIM34, TRIM60P14, TRIM80P,
TRIOBP, TRL-AAG2-3, TRMT9B, TRPA1, TRPC3, TRPC4, TRPC6, TRPC6P1, TRPV2, TSHZ1, TSHZ3, TSLIG3A, TSPAN4, TSPAN5, TSPAN9, TSSK1B, TTC29, TUBA1A, TUBAP1, TUBB2A, TUBB3, TUBB4AP1, TUBB4BP7, TUBB6, TUBB8P11,
TUBB8P3, TUBB8P6, TUBBP6, TWIST1, TWIST2, TWSG1, TXLNB, TXLNGY, TXNDC15, TXNP5, UACA, UBASH3B, UBBP1, UBE2CP3, UBE2E3, UBE2FP1, UBE2HP1, UBE2SP1, UBE2SP2, UBL3, UBL4B, UBQLN4P1, UBTD1, UBTFL6, UCHL1,
UCN2, UNC5B, UNC93B5, UPF3AP2, UQCRFS1P1, URGCP-MRPS24, USP53, USP9Y, UTY, VAMP3, VAMP5, VASN, VAT1L, VCL, VDAC1P1, VEGFC, VEPH1, VGLL3, VIM, VIT, VSIR, VSTM5, VWA3A, WASF3, WASH4P,
WASHC2EP, WDR1, WFDC1, WIPF1, WIPI1, WNT2, WNT5A, WNT5B, WSB2, WTAPP1, XDH, XKR6, XKRX, XPOTP1, XRCC6P2, XYLT1, YAP1P1, YIPF5, YPEL5, YTHDF1P1, YWHAQP6, YWHAZP3, YWHAZP6, ZBTB38, ZBTB4,
ZBTB47, ZCCHC18, ZCCHC24, ZDHHC1, ZDHHC2, ZEB1, ZFAND5, ZFP28, ZFP57, ZFP92, ZFY, ZHX3, ZIC1, ZIC4, ZMAT3, ZNF229, ZNF25, ZNF285CP, ZNF287, ZNF354C, ZNF365, ZNF415, ZNF415P1, ZNF439, ZNF469,
ZNF486, ZNF491, ZNF502, ZNF516, ZNF521, ZNF528, ZNF532, ZNF578, ZNF602P, ZNF677, ZNF69, ZNF763, ZNF804A, ZNF816-ZNF321P, ZNF839P1, ZNF880, ZSWIM2, ZYX
